Disease: Papilloma of choroid plexus
Species: Homo sapiens
Database: Orphanet rare diseases and associated genes
Description: A rare benign type of choroid plexus tumor often occurring in the fourth ventricle (in adults) and the lateral ventricle (in children) but sometimes arising ectopically in the brain parenchyma, and presenting with nausea, vomiting, papilledema, abnormal eye movements, as well as enlarged head circumference, seizures and gait impairment due to an increase in intracranial pressure.
Identifier: ORPHA:2807
Parent terms: is a Choroid plexus tumor

Associated genes (1):
- TP53 (tumor protein p53): disease-causing germline mutation(s), PMID:12085209
